mitoxantrone
Homo sapiens, DSigDB

Evidence: PubChem bioassay activity

Targets (50):
- ARNT (aryl hydrocarbon receptor nuclear translocator)
- ARSA (arylsulfatase A): Potency 23.9341 uM
- ATAD5 (ATPase family AAA domain containing 5): Potency 4.609 uM
- ATXN2 (ataxin 2): Potency 2.9935 uM
- BLM (BLM RecQ like helicase): Potency 1.358 uM; Potency 14.1254 uM
- CBX1 (chromobox 1): Potency 5.6234 uM; Potency 25.1189 uM
- COPS5 (COP9 signalosome subunit 5)
- CYP1A2 (cytochrome P450 family 1 subfamily A member 2)
- CYP3A4 (cytochrome P450 family 3 subfamily A member 4): Potency 25.1189 uM
- EHMT2 (euchromatic histone lysine methyltransferase 2): Potency 3.9811 uM; Potency 8.4368 uM
- EPAS1 (endothelial PAS domain protein 1)
- ERAP1 (endoplasmic reticulum aminopeptidase 1)
- FEN1 (flap structure-specific endonuclease 1): Potency 1.3459 uM; Potency 2.8184 uM; Potency 2.9935 uM
- GLS (glutaminase): Potency 3.5481 uM
- HTT (huntingtin): Potency 10.0 uM
- IL1B (interleukin 1 beta)
- MAPK1 (mitogen-activated protein kinase 1): Potency 3.9811 uM
- MAPT (microtubule associated protein tau)
- MBD2 (methyl-CpG binding domain protein 2)
- MBNL1 (muscleblind like splicing regulator 1): Potency 0.8784 uM
- MITF (melanocyte inducing transcription factor)
- MLLT3 (MLLT3 super elongation complex subunit): AC50_uM 0.374 uM
- MMP2 (matrix metallopeptidase 2)
- MPHOSPH8 (M-phase phosphoprotein 8): Potency 6.7016 uM
- NCOA1 (nuclear receptor coactivator 1)
- NFKB1 (nuclear factor kappa B subunit 1): Potency 1.9953 uM
- NSD2 (nuclear receptor binding SET domain protein 2): AC50_uM 2.34 uM
- PLA2G3 (phospholipase A2 group III)
- POLH (DNA polymerase eta): Potency 3.1623 uM; Potency 19.0115 uM
- POLI (DNA polymerase iota): Potency 2.9935 uM; Potency 11.2202 uM
- POLK (DNA polymerase kappa): Potency 1.3371 uM; Potency 2.3778 uM; Potency 2.6679 uM; Potency 25.1189 uM
- PSIP1 (PC4 and SRSF1 interacting protein 1)
- PSMD14 (proteasome 26S subunit, non-ATPase 14)
- RACGAP1 (Rac GTPase activating protein 1): IC50 14.46 uM
- RAD52 (RAD52 DNA repair protein): AC50_uM 0.244 uM
- RBBP8 (RB binding protein 8, endonuclease)
- RGS4 (regulator of G protein signaling 4): Potency 11.9173 uM
- SENP8 (SUMO peptidase family member, NEDD8 specific)
- SIX1 (SIX homeobox 1)
- SMAD3 (SMAD family member 3): Potency 1.5849 uM
- STK33 (serine/threonine kinase 33)
- SUMO1 (small ubiquitin like modifier 1)
- TACC3 (transforming acidic coiled-coil containing protein 3)
- TDP1 (tyrosyl-DNA phosphodiesterase 1): Potency 0.0326 uM; Potency 0.1836 uM
- THPO (thrombopoietin): Potency 0.0251 uM
- TNFRSF10B (TNF receptor superfamily member 10b)
- TP53 (tumor protein p53): Potency 15.8489 uM
- UHRF1 (ubiquitin like with PHD and ring finger domains 1)
- WRN (WRN RecQ like helicase): Potency 0.9614 uM; Potency 8.9125 uM
- YES1 (YES proto-oncogene 1, Src family tyrosine kinase): Potency 34.4993 uM
